cataract 36
Mus musculus, Alliance of Genome Resources disease annotations

A cataract that has material basis in homozygous mutation in the TDRD7 gene on chromosome 9q22.33.

Identifier: DOID:0110247
Synonyms: autosomal recessive congenital cataract 4; CATC4; CTRCT36; TDRD7-RELATED DISORDER
Parent terms: is a autosomal recessive disease; is a cataract
Evidence codes: IEA electronic annotation

Associated genes (1):
- Tdrd7 (tudor domain containing 7): implicated via orthology, IEA based on TDRD7 (Hsa)
